axonal neuropathy
Drosophila melanogaster, Alliance of Genome Resources disease annotations

Identifier: DOID:7319
Parent terms: is a neuropathy
Child terms with annotated genes: infection-induced acute-onset axonal neuropathy (1); Giant Axonal Neuropathy (1); Autosomal Recessive Spinocerebellar Ataxia with Axonal Neuropathy (3)
Evidence codes: IEA electronic annotation

Associated genes (2):
- AlaRS (Alanyl-tRNA synthetase): implicated via orthology, IEA based on ALA1 (Sce)
- AlaRS-m (Alanyl-tRNA synthetase, mitochondrial): implicated via orthology, IEA based on ALA1 (Sce)

Further genes annotated to more specific terms (5):
- CG8001 (uncharacterized protein)
- Coa7 (Cytochrome c oxidase assembly factor 7)
- gkt (glaikit)
- Rcc1 (Regulator of chromosome condensation 1)
- Setx (Senataxin)
